Phenotype: Language impairment
Organism: Homo sapiens
Source: Human Phenotype Ontology gene annotations
Further genes annotated only to more specific terms: 1203
Language impairment is a deficit in comprehension or production of language that includes reduced vocabulary, limited sentence structure, or impairments in written or spoken communication. Language abilities are substantially and quantifiably below age expectations.
Identifier: HP:0002463
Synonyms: Language disorder
Parent terms: is a Abnormal communication
Child terms with annotated genes: Delayed speech and language development (1227); Deficit in grammar (10); Speech articulation difficulties (35); Spoken word recognition deficit (9)

Genes with this phenotype in their diseases (80):
- ABCB7 (ATP binding cassette subfamily B member 7): X-linked sideroblastic anemia with ataxia (OMIM:301310, 3/3)
- ADGRG1 (adhesion G protein-coupled receptor G1): complex cortical dysplasia with other brain malformations 14B (OMIM:615752, 5/5); Bilateral perisylvian polymicrogyria (ORPHA:98889, frequent); Bilateral frontoparietal polymicrogyria (ORPHA:101070, frequent)
- ANG (angiogenin): Amyotrophic lateral sclerosis (ORPHA:803, occasional)
- ANXA11 (annexin A11): Amyotrophic lateral sclerosis (ORPHA:803, occasional)
- APP (amyloid beta precursor protein): Early-onset autosomal dominant Alzheimer disease (ORPHA:1020, very frequent)
- ATP1A2 (ATPase Na+/K+ transporting subunit alpha 2): Familial or sporadic hemiplegic migraine (ORPHA:569, occasional)
- ATXN2 (ataxin 2): Amyotrophic lateral sclerosis (ORPHA:803, occasional)
- BCKDK (branched chain keto acid dehydrogenase kinase): branched-chain keto acid dehydrogenase kinase deficiency (OMIM:614923, 17/17)
- BCR (BCR activator of RhoGEF and GTPase): Distal 22q11.2 microdeletion syndrome (ORPHA:261330, very frequent)
- CACNA1A (calcium voltage-gated channel subunit alpha1 A): Familial or sporadic hemiplegic migraine (ORPHA:569, occasional)
- CCNF (cyclin F): Amyotrophic lateral sclerosis (ORPHA:803, occasional)
- CFAP410 (cilia and flagella associated protein 410): Amyotrophic lateral sclerosis (ORPHA:803, occasional)
- CHCHD10 (coiled-coil-helix-coiled-coil-helix domain containing 10): Amyotrophic lateral sclerosis (ORPHA:803, occasional)
- CHMP2B (charged multivesicular body protein 2B): Amyotrophic lateral sclerosis (ORPHA:803, occasional)
- CNTNAP2 (contactin associated protein 2): cortical dysplasia-focal epilepsy syndrome (OMIM:610042)
- CPLX1 (complexin 1): Myoclonic epilepsy of infancy (ORPHA:86909, occasional)
- CRKL (CRK like proto-oncogene, adaptor protein): Distal 22q11.2 microdeletion syndrome (ORPHA:261330, very frequent)
- DAO (D-amino acid oxidase): Amyotrophic lateral sclerosis (ORPHA:803, occasional)
- DCTN1 (dynactin subunit 1): Amyotrophic lateral sclerosis (ORPHA:803, occasional)
- DCX (doublecortin): Lissencephaly type 1 due to doublecortin gene mutation (ORPHA:2148, very frequent)
- EHMT1 (euchromatic histone lysine methyltransferase 1): Kleefstra syndrome due to a point mutation (ORPHA:261652, occasional)
- ERBB4 (erb-b2 receptor tyrosine kinase 4): Amyotrophic lateral sclerosis (ORPHA:803, occasional)
- FIG4 (FIG4 phosphoinositide 5-phosphatase): Amyotrophic lateral sclerosis (ORPHA:803, occasional)
- FLCN (folliculin): Potocki-Lupski syndrome (OMIM:610883)
- FOXP1 (forkhead box P1): intellectual disability-severe speech delay-mild dysmorphism syndrome (OMIM:613670, 1/1)
- FUS (FUS DNA/RNA binding protein): Amyotrophic lateral sclerosis (ORPHA:803, occasional)
- GATAD2B (GATA zinc finger domain containing 2B): severe intellectual disability-poor language-strabismus-grimacing face-long fingers syndrome (OMIM:615074, 4/4)
- GJB1 (gap junction protein beta 1): X-linked Charcot-Marie-Tooth disease type 1 (ORPHA:101075, occasional)
- GLE1 (GLE1 RNA export mediator): Amyotrophic lateral sclerosis (ORPHA:803, occasional)
- GLT8D1 (glycosyltransferase 8 domain containing 1): Amyotrophic lateral sclerosis (ORPHA:803, occasional)
- GRHL3 (grainyhead like transcription factor 3): Cleft hard palate (ORPHA:101023, frequent)
- GRIN2A (glutamate ionotropic receptor NMDA type subunit 2A): Landau-Kleffner syndrome (ORPHA:98818, very frequent)
- HNF1B (HNF1 homeobox B): 17q12 microdeletion syndrome (ORPHA:261265, occasional)
- HNRNPA1 (heterogeneous nuclear ribonucleoprotein A1): Inclusion body myopathy with Paget disease of bone and frontotemporal dementia (ORPHA:52430, occasional); Amyotrophic lateral sclerosis (ORPHA:803, occasional)
- HNRNPA2B1 (heterogeneous nuclear ribonucleoprotein A2/B1): Inclusion body myopathy with Paget disease of bone and frontotemporal dementia (ORPHA:52430, occasional)
- IRAK1 (interleukin 1 receptor associated kinase 1): Pediatric systemic lupus erythematosus (ORPHA:93552, very rare)
- KMT2C (lysine methyltransferase 2C): Kleefstra syndrome due to a point mutation (ORPHA:261652, occasional)
- LHX1 (LIM homeobox 1): 17q12 microdeletion syndrome (ORPHA:261265, occasional)
- LRP12 (LDL receptor related protein 12): Amyotrophic lateral sclerosis (ORPHA:803, occasional)
- MAPK1 (mitogen-activated protein kinase 1): Distal 22q11.2 microdeletion syndrome (ORPHA:261330, very frequent)
- MAPT (microtubule associated protein tau): Pick disease (OMIM:172700); semantic dementia (OMIM:600274)
- MATR3 (matrin 3): Amyotrophic lateral sclerosis (ORPHA:803, occasional)
- MBD5 (methyl-CpG binding domain protein 5): intellectual developmental disorder, autosomal dominant 1 (OMIM:156200)
- NEFH (neurofilament heavy chain): Amyotrophic lateral sclerosis (ORPHA:803, occasional)
- NEK1 (NIMA related kinase 1): Amyotrophic lateral sclerosis (ORPHA:803, occasional)
- NF1 (neurofibromin 1): 17q11 microdeletion syndrome (ORPHA:97685, frequent)
- NOTCH3 (notch receptor 3): CADASIL (ORPHA:136, occasional)
- OPTN (optineurin): Amyotrophic lateral sclerosis (ORPHA:803, occasional)
- PAFAH1B1 (platelet activating factor acetylhydrolase 1b regulatory subunit 1): Lissencephaly due to LIS1 mutation (ORPHA:95232, frequent)
- PFN1 (profilin 1): Amyotrophic lateral sclerosis (ORPHA:803, occasional)
- PI4KA (phosphatidylinositol 4-kinase alpha): Bilateral perisylvian polymicrogyria (ORPHA:98889, frequent)
- PRKAR1B (protein kinase cAMP-dependent type I regulatory subunit beta): PRKAR1B-related neurodegenerative dementia with intermediate filaments (ORPHA:412066, frequent)
- PRPH (peripherin): Amyotrophic lateral sclerosis (ORPHA:803, occasional)
- PRPS1 (phosphoribosyl pyrophosphate synthetase 1): X-linked Charcot-Marie-Tooth disease type 5 (ORPHA:99014, occasional)
- PRRT2 (proline rich transmembrane protein 2): Familial or sporadic hemiplegic migraine (ORPHA:569, occasional)
- PSEN1 (presenilin 1): Pick disease (OMIM:172700); semantic dementia (OMIM:600274); Early-onset autosomal dominant Alzheimer disease (ORPHA:1020, very frequent)
- PSEN2 (presenilin 2): Early-onset autosomal dominant Alzheimer disease (ORPHA:1020, very frequent)
- RAI1 (retinoic acid induced 1): Potocki-Lupski syndrome (OMIM:610883)
- SAT1 (spermidine/spermine N1-acetyltransferase 1): Pediatric systemic lupus erythematosus (ORPHA:93552, very rare)
- SCN1A (sodium voltage-gated channel alpha subunit 1): Familial or sporadic hemiplegic migraine (ORPHA:569, occasional)
- SCN8A (sodium voltage-gated channel alpha subunit 8): Myoclonic epilepsy of infancy (ORPHA:86909, occasional)
- SOD1 (superoxide dismutase 1): Amyotrophic lateral sclerosis (ORPHA:803, occasional)
- SORL1 (sortilin related receptor 1): Early-onset autosomal dominant Alzheimer disease (ORPHA:1020, very frequent)
- SPP1 (secreted phosphoprotein 1): Pediatric systemic lupus erythematosus (ORPHA:93552, very rare)
- SQSTM1 (sequestosome 1): Amyotrophic lateral sclerosis (ORPHA:803, occasional); frontotemporal dementia and/or amyotrophic lateral sclerosis 3 (OMIM:616437)
- SRPX2 (sushi repeat containing protein X-linked 2): Bilateral perisylvian polymicrogyria (ORPHA:98889, frequent)
- STAT4 (signal transducer and activator of transcription 4): Pediatric systemic lupus erythematosus (ORPHA:93552, very rare)
- SYNGAP1 (synaptic Ras GTPase activating protein 1): intellectual developmental disorder, autosomal dominant 5 (OMIM:612621)
- TAF15 (TATA-box binding protein associated factor 15): Amyotrophic lateral sclerosis (ORPHA:803, occasional)
- TARDBP (TAR DNA binding protein): Amyotrophic lateral sclerosis (ORPHA:803, occasional)
- TBC1D24 (TBC1 domain family member 24): Myoclonic epilepsy of infancy (ORPHA:86909, occasional)
- TBK1 (TANK binding kinase 1): Amyotrophic lateral sclerosis (ORPHA:803, occasional); frontotemporal dementia and/or amyotrophic lateral sclerosis 4 (OMIM:616439)
- TM4SF20 (transmembrane 4 L six family member 20): specific language impairment 5 (OMIM:615432)
- TOMM40 (translocase of outer mitochondrial membrane 40): Early-onset autosomal dominant Alzheimer disease (ORPHA:1020, very frequent)
- TREM2 (triggering receptor expressed on myeloid cells 2): Early-onset autosomal dominant Alzheimer disease (ORPHA:1020, very frequent); Amyotrophic lateral sclerosis (ORPHA:803, occasional)
- UBB (ubiquitin B): Cleft hard palate (ORPHA:101023, frequent)
- UBQLN2 (ubiquilin 2): Amyotrophic lateral sclerosis (ORPHA:803, occasional)
- UNC13A (unc-13 homolog A): Amyotrophic lateral sclerosis (ORPHA:803, occasional)
- VAPB (VAMP associated protein B and C): Amyotrophic lateral sclerosis (ORPHA:803, occasional)
- VCP (valosin containing protein): Inclusion body myopathy with Paget disease of bone and frontotemporal dementia (ORPHA:52430, occasional); Amyotrophic lateral sclerosis (ORPHA:803, occasional)
